Organism: Homo sapiens
Source: Enrichr library Rare Diseases AutoRIF Gene Lists
Set type: genes associated with a disease
Resource: https://amp.pharm.mssm.edu/geneshot/

Genes (171):
ABO, ACE, ADRB2, AKT1, ANG, APOE, AQP1, AQP5, ARC, ATM, BCL2, BID, C2, C3, CA1, CA2, CAD, CAST, CBS, CCK, CCR5, CD14, CD19, CD2, CD22,
CD4, CFP, CFTR, CHAT, CHD7, CLC, CLCNKB, COIL, CRP, CTNS, CUL3, CYP11B1, CYP11B2, DBP, DCT, DOT1L, DSP, EDN1, EDNRA, EFS, EFTUD2, EGF, EGFR, EOMES, ERAS,
FAS, FH, FMR1, FOXP3, FURIN, GAL, GALE, GAN, GCK, GFAP, GNAI3, GNAS, GPI, HAL, HBA1, HLA-DRB1, HP, HPRT1, IGF1, IGKV3-20, IHH, IL10, IL11, IL15, IL17C,
IL18, IRF6, ITCH, KCNJ1, KLHL2, KLHL3, KY, LMNA, LMX1B, LOX, MAL, MAPDA, MARCO, MARS1, MECP2, MIP, MLH1, MMP21, MSH2, MTOR, MYC, NAV1, NEDD4, NEDD4L, NMS,
NR3C2, OSR1, OTUD4, OXSR1, PALM, PAX8, PCNA, PIEZO1, PIEZO2, PIP, PLCB4, PML, PNPLA6, POLE, POLL, POMC, PPL, PRKN, PTER, PTH, PTS, RAN, REN, RHO, RNF216,
RO60, SARS1, SCNN1A, SCNN1B, SCNN1G, SFN, SGK1, SHBG, SHH, SLC12A1, SLC12A2, SLC12A3, SLC26A4, SLC30A10, SLC4A1, SLC4A4, SMAD3, SMS, SOX10, SOX9, SPR, SQSTM1, SRC, SRI, SSB,
STAR, STK24, STK39, STUB1, TAT, TBX1, TG, TGFB2, TGFBR2, TLE5, TLR4, TNF, TNFRSF13C, TNFSF13B, TP53, TRPM6, TTPA, WNK1, WNK2, WNK3, WNK4

Gene set: Gordon syndrome
